# Ganglioside GT3 (d18:0/18:0)

Organism: Homo sapiens
Source: Harmonizome dataset HMDB Metabolites of Enzymes
Set type: metabolite
Association: protein-metabolite associations by manual literature curation
Measurement: association by literature curation

Genes (39):
PIGS, PIGG, CPTP, CD1A, LBP, CD1E, PIGV, PIGZ, CD1D, PIGL, B3GALT5, PIGW, PIGU, CD1C, GLTPD2, PIGY, PIGB, GPAA1, PIGM, PIGC, PIGN, GBGT1, PIGO, GM2A, PIGQ,
PIGH, PIGT, B3GNT5, CD1B, GBA2, NPC2, PLEKHA8, PLEKHA8P1, GLTP, PIGF, PIGP, PIGX, PIGK, PIGA

Link: http://www.hmdb.ca/metabolites/HMDB12055
